Organism: Homo sapiens
Source: Harmonizome dataset GO Biological Process Annotations 2025
Set type: biological process
Association: gene-biological process associations from curated gene annotations
Measurement: association by literature curation

Genes (36):
- HLA-G (major histocompatibility complex, class I, G)
- TERT (telomerase reverse transcriptase)
- TP53 (tumor protein p53)
- ZKSCAN3 (zinc finger with KRAB and SCAN domains 3)
- EEF1E1 (eukaryotic translation elongation factor 1 epsilon 1)
- WNT1 (Wnt family member 1)
- CGAS (cyclic GMP-AMP synthase)
- FZR1 (fizzy and cell division cycle 20 related 1)
- NUAK1 (NUAK family kinase 1)
- AKT3 (AKT serine/threonine kinase 3)
- SIRT1 (sirtuin 1)
- CDK6 (cyclin dependent kinase 6)
- PNPT1 (polyribonucleotide nucleotidyltransferase 1)
- MORC3 (MORC family CW-type zinc finger 3)
- S100A9 (S100 calcium binding protein A9)
- HMGA2 (high mobility group AT-hook 2)
- YBX1 (Y-box binding protein 1)
- TERF2 (telomeric repeat binding factor 2)
- RBL1 (RB transcriptional corepressor like 1)
- ARG2 (arginase 2)
- TP63 (tumor protein p63)
- KIR2DL4 (killer cell immunoglobulin like receptor, two Ig domains and long cytoplasmic tail 4)
- ING3 (inhibitor of growth family member 3)
- B2M (beta-2-microglobulin)
- VASH1 (vasohibin 1)
- BMAL1 (basic helix-loop-helix ARNT like 1)
- ABI3 (ABI family member 3)
- SIRT6 (sirtuin 6)
- NEK6 (NIMA related kinase 6)
- YPEL3 (yippee like 3)
- PTEN (phosphatase and tensin homolog)
- NEK4 (NIMA related kinase 4)
- TBX2 (T-box transcription factor 2)
- FBXO5 (F-box protein 5)
- RSL1D1 (ribosomal L1 domain containing 1)
- TWIST1 (twist family bHLH transcription factor 1)

Gene set: regulation of cellular senescence
Any process that modulates the frequency, rate or extent of cellular senescence. (Gene Ontology, GO_2000772)
Link: http://amigo.geneontology.org/amigo/term/GO:2000772
